Organism: Schizosaccharomyces pombe
Source: PomBase single-locus phenotype annotations

Genes whose perturbation gives this phenotype (1):
- opi10 (hikeshi family nuclear import carrier Opi10): opi10delta (deletion, transcript expression level) PMID:24768994

Further genes annotated to more specific terms (1):
- myo1 (myosin I myo1)

Phenotype: decreased level of stress responsive gene mRNA during vegetative growth
A cell phenotype observed in the vegetative growth phase of the life cycle in which the amount of one or more messenger RNAs that are normally expressed during a cellular response to stress measured in a cell is lower than normal (i.e. lower than observed in wild-type cells during vegetative growth).
Identifier: FYPO:0005908
Synonyms: decreased level of cellular response to stress gene mRNA during vegetative growth; decreased level of stress responsive gene RNA during vegetative growth; decreased level of stress responsive gene transcripts during vegetative growth; decreased mRNA level of stress responsive genes during vegetative growth; reduced level of stress responsive gene mRNA during vegetative growth
Parent terms: is a decreased RNA level during vegetative growth; is a altered level of stress responsive gene mRNA during vegetative growth
Child terms with annotated genes: decreased level of stress responsive gene mRNA during cellular response to phosphate starvation (1)
